Organism: Homo sapiens
Source: Enrichr library GeDiPNet 2023
Set type: genes associated with a disease
Resource: http://gedipnet.bicnirrh.res.in/

Genes (12):
CAV3, GNS, HGSNAT, MYBPC3, MYH6, MYH7, MYL2, MYLK2, NAGLU, PRKAG2, PTPN11, SGSH

Gene list: Septal Hypertrophy
